Organism: Homo sapiens
Source: Probes & Drugs

Targets (5):
- MTOR (mechanistic target of rapamycin kinase): inhibitor; biochemical pActivity 7.4
- PIK3CA (phosphatidylinositol-4,5-bisphosphate 3-kinase catalytic subunit alpha): inhibitor; biochemical pActivity 7.81
- PIK3CB (phosphatidylinositol-4,5-bisphosphate 3-kinase catalytic subunit beta): inhibitor; biochemical pActivity 5.94
- PIK3CD (phosphatidylinositol-4,5-bisphosphate 3-kinase catalytic subunit delta): inhibitor; biochemical pActivity 6.59
- PIK3CG (phosphatidylinositol-4,5-bisphosphate 3-kinase catalytic subunit gamma): inhibitor; biochemical pActivity 6.6

Compound: DS-7423
